# NatA complex

Organism: Candida albicans SC5314
Source: Gene Ontology annotations
Aspect: cellular component
Evidence codes: IBA biological aspect of ancestor

A conserved complex that catalyzes the transfer of an acetyl group to an N-terminal Ser, Ala, Gly, or Thr residue of a protein acceptor molecule. In Saccharomyces the complex includes Nat1p and Ard1p, and may contain additional proteins.

Genes annotated directly (3):
- CAALFM_CR10400WA (peptide alpha-N-acetyltransferase complex A subunit): part of, IBA
- NAT5 (peptide alpha-N-acetyltransferase subunit): part of, IBA
- CAALFM_C501870WA (peptide alpha-N-acetyltransferase complex A subunit): part of, IBA

Identifier: GO:0031415
Synonyms: N-terminal acetyltransferase A complex
Parent terms: is a N-terminal protein acetyltransferase complex
